microRNA set: PLZF
Species: Homo sapiens
Database: miEAA, TransmiR Transcription factors precursor

microRNAs (1):
hsa-mir-146a
